Set: LINC02070
Species: Homo sapiens
Database: Enrichr library lncHUB lncRNA Co-Expression
Set type: genes whose expression correlates most with the named gene across public RNA-seq samples
Resource: https://amp.pharm.mssm.edu/lnchub/

Genes (100):
EMC1, NGF, CLEC3B, PXN, WNT2, VGLL3, COL3A1, NASP, TIMP2, MB21D2, TSSK3, RADIL, SKA1, EXO5, TMEM269, BTBD6, LINC03041, FAM229A, C18orf54, PLAC9, P3H1, TRMT61A, CDKN2C, CDC20, MXRA8,
LMX1A, SYCE1, C1QTNF2, DRAXIN, CDH8, EXOSC7, SMIM23, COL5A1, METRNL, WNT2B, SPC24, PIMREG, BMPER, CDH4, MAD2L2, ADAMTS2, CHMP2B, TWIST2, FEZF1, C17orf58, ADGRD1, PSG4, DBN1, ADAMTS10, TMEM240,
SCARF2, SLIT3, SPSB4, LGALS1, TEDC1, DPT, FOXE3, TNXB, CDT1, ADAM33, LTBP4, LMNB2, GRK5, EMILIN2, JUN, CREB5, DCHS1, KLHL29, FAM76A, VIT, FSTL1, EBF1, MFAP5, SVBP, FBXO43,
TMEM71, ABCA10, FBLN7, FBN1, KCNB2, MAZ, C1orf94, ADAMTS7, DENND2A, STK32B, OSR1, ASAP3, OLFML2A, CIZ1, LOXL1, CD276, TWIST1, AKAP12, CCIN, FBXO5, MMP14, E2F2, ABL1, COL5A3, C1QTNF5
